Compound: Oxamflatin
Species: Homo sapiens
Database: Probes & Drugs

Targets (5):
- HDAC8 (histone deacetylase 8): biochemical pActivity 9.43
- RORC (RAR related orphan receptor C): biochemical pActivity 5.5
- KMT2A (lysine methyltransferase 2A): biochemical pActivity 5.1
- MEN1 (menin 1): biochemical pActivity 5.1
- THRB (thyroid hormone receptor beta): biochemical pActivity 6.55
